GO term: regulation of interleukin-1 beta production
Species: Gallus gallus
Database: Gene Ontology annotations
Description: Any process that modulates the frequency, rate, or extent of interleukin-1 beta production.
Identifier: GO:0032651
Synonyms: regulation of IL-1 beta production
Parent terms: is a regulation of interleukin-1 production
Regulates: regulates interleukin-1 beta production
Child terms with annotated genes: negative regulation of interleukin-1 beta production (9); positive regulation of interleukin-1 beta production (13)
Aspect: biological process
Evidence codes: IEA electronic annotation

Genes annotated directly (2):
- FOXP1 (forkhead box P1): involved in, IEA
- ARG2 (arginase 2): involved in, IEA

Further genes annotated to more specific terms (22):
STAT3, IGF1, APP, C1orf106, TNFAIP3, FFAR4, ISL1, TLR4, GHSR, SERPINB1, P2RX7, APOA1, JAK2, ZC3H12A, CASP8, MYD88, CPTP, GHRL, CD36, HSPB1, PANX1, PCASP1
